Organism: Rattus norvegicus
Source: miEAA, GO Annotations indirect mature

microRNAs (1):
- rno-miR-181a-5p

microRNA set: phospholipid-hydroperoxide glutathione peroxidase activity (GO:0047066)
